Gene set: Decreased Susceptibility To Parasitic Infection MP:0005026
Species: Mus musculus
Database: Enrichr library MGI Mammalian Phenotype Level 4 2024
Set type: genes associated with a phenotype
Resource: http://www.informatics.jax.org/

Genes (33):
Tlr2 Pklr Tnf Cd274 Foxn1 Rnf123 Myd88 Cd81 HLA-DQB1 Tlr9 Il6ra Retnlb Rag2 Trim25 Rel Sh2d1a Vdr Ifng Lta Vtcn1 Il13 Ciita Spta1 B2m Aqp9
Bcl2a1a Mrc1 Ucp2 Usp15 Il13ra1 Ank1 Il4 Fcgr2b
